Gene list: GOBP_POSITIVE_REGULATION_OF_TORC1_SIGNALING
Species: Homo sapiens
Database: MSigDB 2026.2.Hs, GO biological process
Description: positive regulation of TORC1 signaling
Exact source: GO:1904263

Members (62):
- AKT1 (AKT serine/threonine kinase 1)
- ATP6AP1 (ATPase H+ transporting accessory protein 1)
- ATP6V0C (ATPase H+ transporting V0 subunit c)
- ATP6V0D1 (ATPase H+ transporting V0 subunit d1)
- ATP6V1A (ATPase H+ transporting V1 subunit A)
- ATP6V1D (ATPase H+ transporting V1 subunit D)
- ATP6V1E1 (ATPase H+ transporting V1 subunit E1)
- CASTOR1 (cytosolic arginine sensor for mTORC1 subunit 1)
- CLEC16A (C-type lectin domain containing 16A)
- CSNK1A1 (casein kinase 1 alpha 1)
- CTNS (cystinosin, lysosomal cystine transporter)
- CUL3 (cullin 3)
- EP300 (EP300 lysine acetyltransferase)
- FLCN (folliculin)
- FNIP1 (folliculin interacting protein 1)
- FNIP2 (folliculin interacting protein 2)
- GPR137 (G protein-coupled receptor 137)
- GPR137B (G protein-coupled receptor 137B)
- GPR137C (G protein-coupled receptor 137C)
- GPR155 (G protein-coupled receptor 155)
- KLHL22 (kelch like family member 22)
- LAMTOR1 (late endosomal/lysosomal adaptor, MAPK and MTOR activator 1)
- LAMTOR2 (late endosomal/lysosomal adaptor, MAPK and MTOR activator 2)
- LAMTOR3 (late endosomal/lysosomal adaptor, MAPK and MTOR activator 3)
- LAMTOR4 (late endosomal/lysosomal adaptor, MAPK and MTOR activator 4)
- LAMTOR5 (late endosomal/lysosomal adaptor, MAPK and MTOR activator 5)
- LARS1 (leucyl-tRNA synthetase 1)
- MAT2A (methionine adenosyltransferase 2A)
- MIOS (meiosis regulator for oocyte development)
- OGT (O-linked N-acetylglucosamine (GlcNAc) transferase)
- OTUB1 (OTU deubiquitinase, ubiquitin aldehyde binding 1)
- OTUD5 (OTU deubiquitinase 5)
- PIH1D1 (PIH1 domain containing 1)
- PIM1 (Pim-1 proto-oncogene, serine/threonine kinase)
- PIP4P1 (phosphatidylinositol-4,5-bisphosphate 4-phosphatase 1)
- PRMT1 (protein arginine methyltransferase 1)
- RBX1 (ring-box 1)
- RHEB (Ras homolog, mTORC1 binding)
- RHEBL1 (RHEB like 1)
- RNF167 (ring finger protein 167)
- RPS6KB1 (ribosomal protein S6 kinase B1)
- RRAGA (Ras related GTP binding A)
- RRAGB (Ras related GTP binding B)
- RRAGC (Ras related GTP binding C)
- RRAGD (Ras related GTP binding D)
- SAMTOR (S-adenosylmethionine sensor upstream of mTORC1)
- SEC13 (SEC13 homolog, nuclear pore and COPII component)
- SEH1L (SEH1 like nucleoporin)
- SESN2 (sestrin 2)
- SIK3 (SIK family kinase 3)
- SLC38A9 (solute carrier family 38 member 9)
- SRC (SRC proto-oncogene, non-receptor tyrosine kinase)
- SRMS (src-related kinase lacking C-terminal regulatory tyrosine and N-terminal myristylation sites)
- STAMBPL1 (STAM binding protein like 1)
- SYK (spleen associated tyrosine kinase)
- TBK1 (TANK binding kinase 1)
- USP32 (ubiquitin specific peptidase 32)
- USP4 (ubiquitin specific peptidase 4)
- USP6 (ubiquitin specific peptidase 6)
- WAC (WW domain containing adaptor with coiled-coil)
- WDR24 (WD repeat domain 24)
- WDR59 (WD repeat domain 59)
